Blarinomys breviceps: curated Gene Ontology annotations
Source: UniProt-GOA
Evidence codes: ISS sequence or structural similarity

mitochondrial inner membrane (cellular component, GO:0005743)
- MT-CYB (Cytochrome b): located in, ISS
